GO term: channel activity
Species: Arabidopsis thaliana
Database: Gene Ontology annotations
Description: Enables the energy-independent facilitated diffusion of a solute through a transmembrane aqueous pore or channel. Stereospecificity is not exhibited but this transport may be specific for a particular molecular species or class of molecules.
Identifier: GO:0015267
Synonyms: channel/pore class transporter activity; nonselective channel activity
Parent terms: is a passive transmembrane transporter activity
Child terms with annotated genes: monoatomic ion channel activity (158); ammonium channel activity (6); water channel activity (35); wide pore channel activity (5); gated channel activity (95); narrow pore channel activity (6); borate channel activity (3)
Aspect: molecular function
Evidence codes: IBA biological aspect of ancestor; IDA direct assay; IEA electronic annotation

Genes annotated directly (2):
- AT3G44160 (Outer membrane OMP85 family protein): enables, IDA PMID:25401771
- AT3G57990 (uncharacterized protein): enables, IDA PMID:27339897; IBA

Genes annotated directly: enables, IEA (37):
AT1G52180 AT2G29870 BETA-TIP DELTA-TIP GAMMA-TIP NIP1;2 NIP2;1 NIP3;1 NIP4;1 NIP4;2 NIP5;1 NIP6;1 NIP7;1 NLM1 PIP1;4 PIP1;5 PIP1A PIP1B PIP1C PIP2;4 PIP2;5 PIP2;8 PIP2A PIP2B PIP2E
PIP3 RD28 SIP1;2 SIP1A SIP2;1 TIP1;3 TIP2 TIP2;2 TIP2;3 TIP3;1 TIP4;1 TIP5;1

Further genes annotated to more specific terms (165):
KT2/3 ERD4 AT1G76405 GLR2.7 KAT1 AT2G19680 atpA RXW8 CNBT1 atp6-2 AT4G17580 CLC-B AT2G23790 AT1G09575 GLR2.3 MSL4 CNGC3 ATGLR1.2 MCA1 BI1 AT1G51650 VDAC5 GLR2 AMT2 MSL10
AT4G22120 CNGC12 CNGC16 AT5G08670 CNGC9 GLR3.3 GLR1.3 DND1 CNGC8 GLR1.4 GLR2.4 atpF AT1G69450 CNGC10 AT1G11960 AT3G61320 AT1G03070 ATPD AT5G08680 atp1 AT5G42960 GORK SPIK AT3G21620 atpE
KT5 AT4G02690 AT3G54510 SLAH2 VMA10 MSL3 BIL4 AT2G48060 VDAC2 atpB AMT1;4 AT4G14730 GLR2.1 AT4G35870 ATP4 AMT1;5 AT5G47130 MSL9 CNGC5 AT4G04340 AT2G17000 AT2G45870 SAR3 GLR2.6 AT4G36820
AT5G37610 HYP1 AT1G10800 KCO3 atpH AT1G25480 CNGC13 CNGC11 GLR2.9 AT2G17010 KCO6 CLC-C KT1 AT1G70480 AT5G06660 CNGC7 CNGC19 AMT1;3 OEP37 AT4G15430 TPC1 SLAH1 atpI KCO1 AT1G20816
AT3G27930 AT3G12030 AT4G00895 CNGC4 AMT1;2 ACA1 AT1G45170 KAT2 GLR1.1 AT1G32090 AT4G29480 ATP3 ALMT9 AMT1;1 ATPC1 MCA2 AT4G00234 CNGC1 CNGC17 CNGC6 MSL2 AT1G10090 GLR3.4 SLAH3 ATPQ
AT5G66650 KCO5 GLR2.5 SLAH4 VDAC1 OZS1 AT4G15470 MSL5 CNGC14 ATPC2 ATP5 AT4G02900 AT5G33280 VDAC4 CLC-D KAT3 AT1G62320 AT5G42610 AT4G00290 CNGC15 VDAC3 AT5G47030 SKOR GLR3.5 AT1G57610
KCO2 GLUR2 GLR2.8 CNGC18 AT2G07698 TPK4 AT4G26210 MSL6 GLR3.6 GLR5 AT2G07741 AT5G08690 CLC-A GLR2.2 ATP6-1
